Relations of Homo sapiens SND1 in MSigDB transcription factor motif sets, through Pathway Commons

SND1 has its expression controlled by ELK1; ETS1; ETS2; FOXN1; GFI1; MSX1; NR1H3; NR3C1; NRF1; PAX4; SRF; TAL1; TCF3; VSX1; XBP1; ZBTB18.